Gene list: chemokine activity
Species: Homo sapiens
Database: Harmonizome dataset GO Molecular Function Annotations 2025
Description: The function of a family of small chemotactic cytokines; their name is derived from their ability to induce directed chemotaxis in nearby responsive cells. All chemokines possess a number of conserved cysteine residues involved in intramolecular disulfide bond formation. Some chemokines are considered pro-inflammatory and can be induced during an immune response to recruit cells of the immune system to a site of infection, while others are considered homeostatic and are involved in controlling the migration of cells during normal processes of tissue maintenance or development. Chemokines are found in all vertebrates, some viruses and some bacteria. (Gene Ontology, GO_0008009)
Link: http://amigo.geneontology.org/amigo/term/GO:0008009
Set type: molecular function
Association: gene-molecular function associations from curated gene annotations
Measurement: association by literature curation

Genes (43):
CX3CL1, CCL2, CCL14, CCL15, CXCL12, CXCL5, PPBP, CCL21, CCL25, CXCL8, C5, CXCL13, CCL18, CCL3L1, CCL4, CKLF, CCL16, CCL3, XCL1, CCL8, CCL26, CXCL6, CXCL16, PF4, CCL5,
GPR15LG, CCL23, CCL22, CXCL3, CCL24, CCL1, CCL28, CCL11, CCL4L1, PF4V1, CCL7, XCL2, CCL19, CXCL10, CXCL11, CCL13, CXCL9, CCL27
